# amino acid catabolic process

Organism: Dictyostelium discoideum
Source: Gene Ontology annotations
Aspect: biological process
Evidence codes: IBA biological aspect of ancestor

The chemical reactions and pathways resulting in the breakdown of amino acids, organic acids containing one or more amino substituents.

Genes annotated directly: involved in, IBA (4):
DDB_G0271472 DDB_G0271476 DDB_G0291301 DDB_G0293662

Further genes annotated to more specific terms (62):
- aatA (aspartate aminotransferase)
- DDB_G0267600 (enoyl-CoA hydratase/isomerase domain-containing protein)
- DDB_G0285899 (alanine aminotransferase)
- gadA (glutamate decarboxylase)
- hibch (3-hydroxyisobutyryl-Coenzyme A hydrolase)
- gcvH1 (glycine cleavage system H-protein)
- acadsb (acyl-CoA dehydrogenase)
- ddo-1 (D-amino-acid:oxygen oxidoreductase)
- kynu (L-kynurenine hydrolase)
- tdo (tryptophan 2,3-dioxygenase)
- DDB_G0287555 (cysteine dioxygenase)
- DDB_G0269756 (hypothetical protein)
- lpd (dihydrolipoamide dehydrogenase)
- bkdB (3-methyl-2-oxobutanoate dehydrogenase)
- auh (enoyl-CoA hydratase/isomerase domain-containing protein)
- gcvH4 (glycine cleavage system H-protein)
- tat (tyrosine aminotransferase)
- amdhd1 (amidohydrolase domain containing protein 1)
- gcvH2 (glycine cleavage system H-protein)
- gadB (glutamate decarboxylase)
- pah (phenylalanine 4-monooxygenase)
- hpdl-2 (4-hydroxyphenylpyruvate dioxygenase-like protein)
- oatA (ornithine 5-aminotransferase)
- mai (maleylacetoacetate isomerase)
- DDB_G0287771 (hypothetical protein)
- glud1 (NAD-dependent glutamate dehydrogenase)
- glud2 (NAD+ dependent glutamate dehydrogenase)
- gcvT (glycine cleavage system T-protein)
- fah (fumarylacetoacetate hydrolase)
- uroc1 (urocanate hydratase)
- DDB_G0267598 (enoyl-CoA hydratase/isomerase domain-containing protein)
- haao (3-hydroxyanthranilate 3,4-dioxygenase)
- DDB_G0279015 (hypothetical protein)
- bcaA (branched-chain amino acid aminotransferase)
- hmgL (hydroxymethylglutaryl-CoA lyase)
- hibA (3-hydroxyisobutyrate dehydrogenase)
- gcvH3 (glycine cleavage system H-protein)
- hgd (homogentisate 1,2-dioxygenase)
- gcvH5 (glycine cleavage system H-protein)
- mccB (3-methylcrotonyl-CoA:carbon dioxide ligase beta subunit)
- srr (serine racemase)
- gabT (4-aminobutyrate transaminase)
- acad8 (acyl-CoA dehydrogenase)
- DDB_G0283413 (hypothetical protein)
- mmsdh (methylmalonate-semialdehyde dehydrogenase)
- dtd (D-tyrosyl-tRNA deacylase)
- DDB_G0275669 (hypothetical protein)
- ddo-2 (D-amino-acid:oxygen oxidoreductase)
- aass (alanine dehydrogenase/PNT domain-containing protein)
- kmo (kynurenine 3-hydroxylase)
- bkdA (3-methyl-2-oxobutanoate dehydrogenase)
- ivdA (isovaleryl-CoA dehydrogenase, mitochondrial)
- hal (histidine ammonia-lyase)
- DDB_G0287741 (enoyl-CoA hydratase/isomerase domain-containing protein)
- gcvP (glycine cleavage system P-protein)
- hpdl-1 (4-hydroxyphenylpyruvate dioxygenase-like protein)
- DDB_G0277245 (serine/threonine dehydratase)
- sds (L-serine ammonia-lyase)
- mccA (3-methylcrotonyl-CoA:carbon dioxide ligase alpha subunit)
- acmsd (aminocarboxymuconate-semialdehyde decarboxylase)
- DDB_G0283293 (hypothetical protein)
- hpd (4-hydroxyphenylpyruvate dioxygenase)

Identifier: GO:0009063
Synonyms: amino acid breakdown; amino acid catabolism; amino acid degradation; cellular amino acid catabolic process
Parent terms: is a amino acid metabolic process; is a catabolic process
Child terms with annotated genes: L-arginine catabolic process (1); L-aspartate catabolic process (1); L-glutamate catabolic process (4); glycine catabolic process (9); L-histidine catabolic process (3); L-phenylalanine catabolic process (6); L-proline catabolic process (2); L-serine catabolic process (3); L-threonine catabolic process (2); L-tryptophan catabolic process (6); L-tyrosine catabolic process (5); branched-chain amino acid catabolic process (18); GABA catabolic process (1); L-cysteine catabolic process (1); L-lysine catabolic process (1); D-amino acid catabolic process (5); L-alanine catabolic process (1)
